Relations of Homo sapiens RPUSD4 in MSigDB transcription factor motif sets, through Pathway Commons

RPUSD4 has its expression controlled by EGR1; EGR4; FOXO4; LEF1; LMO2; MYC; MYCN; REPIN1; SP1; SRY; STAT3; TCF3; UBP1.